positive regulation of vasculature development
Gallus gallus, Gene Ontology annotations

Any process that activates or increases the frequency, rate or extent of vasculature development.

Identifier: GO:1904018
Synonyms: up regulation of vasculature development; up-regulation of vasculature development; upregulation of vasculature development
Parent terms: is a positive regulation of developmental process; is a positive regulation of multicellular organismal process; is a regulation of vasculature development
Regulates: positively regulates vasculature development
Child terms with annotated genes: positive regulation of angiogenesis (76)
Aspect: biological process
Evidence codes: IEA electronic annotation

Genes annotated directly (1):
- CXCR4 (C-X-C motif chemokine receptor 4): involved in, IEA

Further genes annotated to more specific terms (76):
PAK4, HIPK2, CHRNA7, TNN, GREM1, F3, JCAD, NOS3, TEK, PRKCB, VEGFA, GATA6, PRKD1, FLT1, A0A8V0XX09, PLCG1, TIE1, RAPGEF3, AGGF1, BRCA1, FGF1, ANGPT4, TGM2, BTG1, CDH5,
VEGFRKDRL, CLIC3, A0A8V0ZHG0, ISL1, PKLR, S100A1, JAK1, CD34, IL10, ITGB1, GDF2, GATA2, AGO2, VEGFC, PIK3R6, PRKCA, PTK2B, EPHA1, JMJD8, ANGPTL3, AKT3, FGF2, CTNNB1, KDR, DLL1,
JUP, EMP2, SMOC2, THBS1, SIRT1, A0A8V0ZI40, HYAL1, HSPB1, NINJ1, MTDH, HIF1A, DSG2, PDCD6, A0A8V0YHD2, TLR3, EMILIN2, ABL1, ETS1, CYP1B1, GATA4, WNK1, ZC3H12A, SFRP2, MYDGF, AQP1,
HMOX1
